# [protein]-3-O-(N-acetyl-D-glucosaminyl)-L-serine/L-threonine O-N-acetyl-alpha-D-glucosaminase activity

Organism: Caenorhabditis elegans
Source: Gene Ontology annotations
Aspect: molecular function
Evidence codes: IBA biological aspect of ancestor; IEA electronic annotation

Catalysis of the reaction: 3-O-(N-acetyl-beta-D-glucosaminyl)-L-seryl/L-threonyl-[protein] + H2O = L-seryl//L-threonyl-[protein] + N-acetyl-D-glucosamine.

Genes annotated directly (1):
- oga-1 (protein O-GlcNAcase): enables, IEA; IBA

Identifier: GO:0102571
Parent terms: is a hydrolase activity, hydrolyzing O-glycosyl compounds; is a catalytic activity, acting on a protein
